Gene list: abnormality of ocular smooth pursuit
Species: Homo sapiens
Database: Harmonizome dataset HPO Gene-Disease Associations
Description: An abnormality of eye movement characterized by impaired smooth-pursuit eye movements. (Human Phenotype Ontology, HP_0000617)
Link: http://compbio.charite.de/hpoweb/showterm?id=HP:0000617
Set type: phenotype
Association: gene-phenotype associations by mapping disease genes to disease phenotypes
Measurement: association by data aggregation

Genes (29):
- TMEM216 (transmembrane protein 216)
- FMR1 (fragile X messenger ribonucleoprotein 1)
- EEF2 (eukaryotic translation elongation factor 2)
- GBA2 (glucosylceramidase beta 2)
- SPTBN2 (spectrin beta, non-erythrocytic 2)
- TPP1 (tripeptidyl peptidase 1)
- MRE11 (MRE11 double strand break repair nuclease)
- MAN2B1 (mannosidase alpha class 2B member 1)
- ATXN8OS (ATXN8 opposite strand lncRNA)
- INPP5E (inositol polyphosphate-5-phosphatase E)
- ALS2 (alsin Rho guanine nucleotide exchange factor ALS2)
- FGF14 (fibroblast growth factor 14)
- ATXN1 (ataxin 1)
- SACS (sacsin molecular chaperone)
- SYT14 (synaptotagmin 14)
- TBP (TATA-box binding protein)
- SETX (senataxin)
- POLR3B (RNA polymerase III subunit B)
- ATXN2 (ataxin 2)
- STXBP1 (syntaxin binding protein 1)
- KCND3 (potassium voltage-gated channel subfamily D member 3)
- ATXN8 (ataxin 8)
- ITPR1 (inositol 1,4,5-trisphosphate receptor type 1)
- CACNA1A (calcium voltage-gated channel subunit alpha1 A)
- PLA2G6 (phospholipase A2 group VI)
- ATXN3 (ataxin 3)
- PRNP (prion protein (Kanno blood group))
- TSEN54 (tRNA splicing endonuclease subunit 54)
- NOP56 (NOP56 ribonucleoprotein)
